Transcription factor: THAP9 (THAP domain containing 9)
Species: Homo sapiens
Database: ChEA3 tissue library, colon
Content: genes co-expressed with the factor in samples of this tissue

Co-expressed genes (300):
ZRANB1 ZNF174 FBXL13 RCL1 OBI1 ZNF322 MED6 BEND3P3 CCNT1 ZNF670 RNF32 ALG10 CCSAP SLC25A52 NUTM2E ZSCAN32 RP11-98J23.2 FBXW10B ENDOU IQCH DUXAP8 PRIM2 LRRC8B NBEAP3 ZNF77
CTD-2666L21.1 AASDH HSF2 MOSMO ZNF485 DIS3 SMG1P2 HOXA1 LRRC37A15P BEND3P1 RPS6KB1 CASP8AP2 RP5-1021I20.4 INTS2 SMG1P6 FANCB SNX16 ZNF79 MNAT1 ZNF410 PARG COQ10A DUXAP9 STPG4 RLF
CDC14B ANKRD18EP TBC1D26 KCNJ4 FANCM TCP10L PPP4R2 CCDC150P1 SLC19A2 CCDC138 SMARCA5 MEX3C WDR89 ZNF286A FAM91A1 MFAP3L GTF2H2C NARS2 ZBTB35 ARL13B VDAC1P8 NUTM2A GS1-259H13.13 ZNF92 AMD1
PARGP1 LRRC37A17P DLX2 SPATA31H1 NUP58 ULBP3 TAF4B ZBTB11 SUZ12P1 TCAF2P1 AL450992.6 PPP2R2D NUTM2D TPTE2 RFPL3S IDI2 RRN3 PSPC1 TEX10 UBE2Q2P2 CSNK1G1 RSL24D1 CYP2U1 NUP133 LEMD1
AKAP17BP LDHAL6B ZNF184 RNF2 ZNF699 XXBAC-BPG32J3.20 SMG1P7 RP11-723O4.3 DCP1A RP11-307N16.6 RANBP6 DIPK2A PDPK2P LRIF1 FNIP1 DNA2 RP11-309L24.4 CDC40 CTD-2116N17.1 G2E3 PALB2 KRT18P4 KLHL15 FAM187A TXNL4B
MATCAP2 ZMYM1 GPR61 RP11-61N20.3 EMG1 B4GALT6 WRN OR2C3 GAN FAM182B POLG2 TNPO1 KLRA1P RP11-795F19.5 FAM27E3 CSNK1A1 ELOA HOMER1 HBS1L RPF2 DDN ZBTB46 SNAPC1 EDRF1 ATP6V1A
THUMPD3 GUSBP1 NKIRAS1 H3C6 SNX18P3 RP11-33B1.1 PRR4 CFAP43 BRMS1L ZSCAN21 CEP192 RPL23AP7 MED27 LRRC37B ZNF280C PPAT MSH4 PIP5K1A NAB1 SLC25A51 LA16C-60H5.7 ADAT1 HSPA4 IFNWP19 PTENP1
RP11-96C23.11 WDR75 NOC3L VRK1 PKD1L3 NUP54 RNMT SUZ12 KPNA6 SLC16A6P1 RP11-1415C14.4 CSNK2A1 RP11-481A20.10 MICE BMS1P22 ZSCAN12P1 ZNF473 LRRC58 OR5BA1P CCDC126 SPTY2D1 KIF27 ZFP90 RP11-1280N14.3 GCSHP5
IMPA1P1 KATNA1 FBXO33 CTC-471F3.5 FAM149B1 SBNO1 FAM91A3P RBM27 ADPRHL1 PMS2P3 CEP76 DBR1 MRPS31P4 SCAMP1 BMS1P4 SERGEF ST13 TTC21B EPB41L5 EFCAB7 ATAD5 SIRT1 GAS2L3 DONSON UCHL3
TMEM81 HAPSTR1 ABCE1 GNPDA2 TRIM37 CPAP RSL1D1 SMARCAD1 CTD-2547E10.6 ERCC6L SUPV3L1 PALS2 TAOK1 CBR3 TBCE ATP6V1C1 RP11-146B14.1 ZNF518A OOSP1 GUSBP2 C2orf69 MEMO1 ZNF878 SAMD8 CCDC121
WDR36 YY1 NUDT3 XPO1 CFAP53 BMS1 ABCA11P NSUN6 RPL32P29 CTD-2104P17.1 TRIM23 TMEM64 NBPF12 CDCA2 H3C1 ANKRD31 RP11-632K20.2 TYW3 TMX2P1 TULP4 SMURF2P1 SPDYE1 ZFP1 DFFBP1 KIF14
NUP153 GAPVD1 TEX21P NFXL1 ESF1 SUGT1P1 NFATC3 SOCS7 SMU1 MASTL TRMT44 ZNF597 ZNF138 JAKMIP3 ADAM21 RPL4 ULBP1 DRICH1 FLG RP11-1277A3.2 TRAPPC8 ZNF680 AC000095.12 RP11-113K21.3 BMS1P3
